# protein maturation by [2Fe-2S] cluster transfer (GO:0106034)

Organism: Homo sapiens
Source: miEAA, GO Annotations indirect mature

microRNAs (61):
hsa-miR-101-3p, hsa-miR-1260a, hsa-miR-1260b, hsa-miR-128-3p, hsa-miR-1281, hsa-miR-129-5p, hsa-miR-1306-5p, hsa-miR-140-5p, hsa-miR-141-5p, hsa-miR-143-5p, hsa-miR-148a-3p, hsa-miR-148b-3p, hsa-miR-148b-5p, hsa-miR-152-3p, hsa-miR-15b-3p, hsa-miR-188-3p, hsa-miR-18a-5p, hsa-miR-1914-5p, hsa-miR-2054, hsa-miR-222-3p, hsa-miR-2682-3p, hsa-miR-3074-5p, hsa-miR-3148, hsa-miR-3153, hsa-miR-3156-3p,
hsa-miR-323b-5p, hsa-miR-3529-5p, hsa-miR-3651, hsa-miR-379-5p, hsa-miR-3927-3p, hsa-miR-410-5p, hsa-miR-4307, hsa-miR-455-3p, hsa-miR-4662a-5p, hsa-miR-4668-5p, hsa-miR-4711-5p, hsa-miR-4727-5p, hsa-miR-494-5p, hsa-miR-5001-3p, hsa-miR-5193, hsa-miR-582-5p, hsa-miR-6499-3p, hsa-miR-6504-3p, hsa-miR-6516-5p, hsa-miR-660-3p, hsa-miR-662, hsa-miR-6733-5p, hsa-miR-6738-3p, hsa-miR-6739-5p, hsa-miR-6781-3p,
hsa-miR-6804-3p, hsa-miR-6831-5p, hsa-miR-6867-5p, hsa-miR-6874-3p, hsa-miR-6881-3p, hsa-miR-7112-3p, hsa-miR-7152-5p, hsa-miR-877-3p, hsa-miR-891a-3p, hsa-miR-92a-3p, hsa-miR-92b-3p
